Pathway: N-glycan antennae elongation in the medial trans-Golgi
Species: Rattus norvegicus
Database: Reactome, Enrichment Map gene sets
Identifier: R-RNO-975576.1
Note: members projected from human orthologs

Genes (21):
- B4galt2 (beta-1,4-galactosyltransferase 2)
- B4galt3 (beta-1,4-galactosyltransferase 3)
- B4galt4 (beta-1,4-galactosyltransferase 4)
- B4galt5 (beta-1,4-galactosyltransferase 5)
- B4galt6 (beta-1,4-galactosyltransferase 6)
- Chst10 (carbohydrate sulfotransferase 10)
- Fuca1 (alpha-L-fucosidase 1)
- Fut8 (fucosyltransferase 8)
- Man2a1 (mannosidase, alpha, class 2A, member 1)
- Man2a2 (mannosidase, alpha, class 2A, member 2)
- Mgat2 (alpha-1,6-mannosyl-glycoprotein 2-beta-N-acetylglucosaminyltransferase)
- Mgat3 (beta-1,4-mannosyl-glycoprotein 4-beta-N-acetylglucosaminyltransferase)
- Mgat4a (alpha-1,3-mannosyl-glycoprotein 4-beta-N-acetylglucosaminyltransferase A)
- Mgat4b (alpha-1,3-mannosyl-glycoprotein 4-beta-N-acetylglucosaminyltransferase B)
- Mgat4c (MGAT4 family, member C)
- Mgat5 (alpha-1,6-mannosylglycoprotein 6-beta-N-acetylglucosaminyltransferase)
- St3gal4 (ST3 beta-galactoside alpha-2,3-sialyltransferase 4)
- St6gal1 (ST6 beta-galactoside alpha-2,6-sialyltransferase 1)
- St8sia2 (ST8 alpha-N-acetyl-neuraminide alpha-2,8-sialyltransferase 2)
- St8sia3 (ST8 alpha-N-acetyl-neuraminide alpha-2,8-sialyltransferase 3)
- St8sia6 (ST8 alpha-N-acetyl-neuraminide alpha-2,8-sialyltransferase 6)
